regulation of Ras protein signal transduction
Xenopus laevis, Gene Ontology annotations

Any process that modulates the frequency, rate or extent of Ras protein signal transduction.

Identifier: GO:0046578
Parent terms: is a regulation of small GTPase mediated signal transduction
Regulates: regulates Ras protein signal transduction
Child terms with annotated genes: positive regulation of Ras protein signal transduction (1); negative regulation of Ras protein signal transduction (6)
Aspect: biological process
Evidence codes: ISS sequence or structural similarity

Genes annotated directly (1):
- rabl3.S (RAB, member of RAS oncogene family-like 3 S homeolog): acts upstream of or within, ISS

Further genes annotated to more specific terms (7):
rasa2.L, rasa3.L, rasa3.S, rasa4.L, rasa4.S, rasal1.L, shoc2.S
